Organism: Homo sapiens
Source: Rat Genome Database disease ontology annotations
Evidence codes: IAGP association of genotype and phenotype; ISO sequence orthology; ISS sequence or structural similarity

Genes annotated directly (3):
- IL10 (interleukin 10): ISO PMID:17033197
- GABRD (gamma-aminobutyric acid type A receptor subunit delta): ISS from MouseDO
- TPH1 (tryptophan hydroxylase 1): IAGP PMID:15544576

Disease: postpartum depression
An endogenous depression that involves intense, sustained and sometimes disabling depression experienced by women after giving birth.
Identifier: DOID:9478
Synonyms: maternity blues; post natal depression; postnatal depression; post partum depression
Parent terms: is a melancholic depression; is a Puerperal Disorders
